Organism: Homo sapiens
Source: Gene Ontology annotations
Aspect: biological process
Evidence codes: IMP mutant phenotype

Genes annotated directly (1):
- ULK4: acts upstream of or within, IMP PMID:24284070

GO term: protein kinase C deactivation
Any process resulting in the inhibition or termination of the activity of protein kinase C.
Identifier: GO:0042313
Synonyms: PKC deactivation
Parent terms: is a regulation of G protein-coupled receptor signaling pathway
